Disease: familial hyperinsulinemic hypoglycemia 7
Species: Homo sapiens
Database: Rat Genome Database disease ontology annotations
Description: A hyperinsulinemic hypoglycemia characterized by autosomal dominant inheritance of postexercise hypoglycemia with marked hyperinsulinism that has material basis in mutation in the SLC16A1 gene on chromosome 1p13.2.
Identifier: DOID:0070214
Synonyms: EIHI; exercise-induced hyperinsulinemic hypoglycemia; exercise-induced hyperinsulinism; HHF7; hyperinsulinism due to monocarboxylate transporter 1 deficiency; hyperinsulinism due to SLC16A1 deficiency
Parent terms: is a autosomal dominant disease; is a hyperinsulinemic hypoglycemia
Evidence codes: EXP inferred from experiment; IAGP association of genotype and phenotype

Genes annotated directly (1):
- SLC16A1 (solute carrier family 16 member 1): EXP from CTD; IAGP from ClinVar; IAGP from OMIM; 3 more
